Organism: Homo sapiens
Source: Harmonizome dataset Pathway Commons Protein-Protein Interactions
Set type: interacting protein
Association: protein-protein associations from low-throughput or high-throughput protein-protein interaction data
Measurement: association by data aggregation

Genes (2):
CALM1, RHO

Set: PPEF1
protein phosphatase, EF-hand calcium binding domain 1. This gene encodes a member of the serine/threonine protein phosphatase with EF-hand motif family. The protein contains a protein phosphatase catalytic domain, and at least two EF-hand calcium-binding motifs in its C terminus. Although its substrate(s) is unknown, the encoded protein has been suggested to play a role in specific sensory neuron function and/or development. This gene shares high sequence similarity with the Drosophila retinal degeneration C (rdgC) gene. Several alternatively spliced transcript variants, each encoding a distinct isoform, have been described. [provided by RefSeq, Jul 2008] (NCBI Entrez Gene Database, 5475)
Link: http://www.ncbi.nlm.nih.gov/gene/5475
